Organism: Canis lupus familiaris
Source: Gene Ontology annotations
Aspect: molecular function
Evidence codes: IBA biological aspect of ancestor; IEA electronic annotation

Genes annotated directly (2):
- PARP12 (poly(ADP-ribose) polymerase family member 12): enables, IBA; IEA
- TIPARP (TCDD inducible poly(ADP-ribose) polymerase): enables, IBA; IEA

Genes annotated directly: enables, IEA (11):
PARP1, PARP11, PARP14, PARP15, PARP16, PARP2, PARP3, PARP9, SIRT6, TNKS2, ZC3HAV1

Further genes annotated to more specific terms (5):
PARP6, ART1, ART4, ART3, ART5

GO term: NAD+-protein mono-ADP-ribosyltransferase activity
Catalysis of the reaction: amino acyl-[protein] + NAD+ = H+ + (ADP-D-ribosyl)-amino acyl-[protein] + nicotinamide.
Identifier: GO:1990404
Synonyms: protein ADP-ribosylase activity; protein mono-ADP-ribosyltransferase activity
Parent terms: is a pentosyltransferase activity; is a catalytic activity, acting on a protein
Child terms with annotated genes: NAD+-protein-arginine ADP-ribosyltransferase activity (4); NAD+-protein-cysteine ADP-ribosyltransferase activity (2); NAD+-protein-lysine ADP-ribosyltransferase activity (2); NAD+-protein-serine ADP-ribosyltransferase activity (1); NAD+-protein-aspartate ADP-ribosyltransferase activity (4); NAD+-protein-glutamate ADP-ribosyltransferase activity (3); NAD+-protein-tyrosine ADP-ribosyltransferase activity (1); NAD+-protein-histidine ADP-ribosyltransferase activity (1)
